GO term: trans-cinnamate 4-monooxygenase activity
Species: Arabidopsis thaliana
Database: Gene Ontology annotations
Description: Catalysis of the reaction: trans-cinnamate + NADPH + H+ + O2 = 4-hydroxycinnamate + NADP+ + H2O.
Identifier: GO:0016710
Parent terms: is a oxidoreductase activity, acting on paired donors, with incorporation or reduction of molecular oxygen, reduced flavin or flavoprotein as one donor, and incorporation of one atom of oxygen
Aspect: molecular function
Evidence codes: IBA biological aspect of ancestor; IDA direct assay; IEA electronic annotation; ISS sequence or structural similarity

Genes annotated directly (1):
- C4H (cinnamate-4-hydroxylase): enables, IDA PMID:9085571; IEA; ISS; IBA
